# GltR-II iModulon

Organism: Pseudomonas putida KT2440
Source: iModulonDB, dataset precise321
Method: independent component analysis of an RNA expression compendium
Expression variance explained: 0.90%

Member genes:
- yihS (PP_1014): aldose-ketose isomerase [Carbohydrate transport and metabolism]
- gtsA (PP_1015): mannose/glucose ABC transporter, glucose-binding periplasmic protein [Carbohydrate transport and metabolism]
- gtsB (PP_1016): mannose/glucose ABC transporter, permease protein [Inorganic ion transport and metabolism]
- gtsC (PP_1017): mannose/glucose ABC transporter, permease protein [Inorganic ion transport and metabolism]
- gtsD (PP_1018): mannose/glucose ABC transporter - ATP binding subunit [Inorganic ion transport and metabolism]
- oprB-I (PP_1019): carbohydrate-selective porin [Cell wall/membrane/envelope biogenesis]
- yeaD (PP_1020): putative glucose-6-phosphate 1-epimerase [Carbohydrate transport and metabolism]

Regulator: GltR-II
Function: Sugar catabolism
Category: Carbon
Overlap with the known regulon: precision 71%, recall 62%
